# cataract 12 multiple types

Organism: Xenopus laevis
Source: Alliance of Genome Resources disease annotations
Evidence codes: IEA electronic annotation

A cataract that has material basis in heterozygous mutation in the gene encoding beaded filament structural protein-2 (BFSP2) on chromosome 3q22.

Associated genes (2):
- bfsp2.L (beaded filament structural protein 2 L homeolog): implicated via orthology, IEA based on BFSP2 (Hsa)
- bfsp2.S (beaded filament structural protein 2 S homeolog): implicated via orthology, IEA based on BFSP2 (Hsa)

Identifier: DOID:0110239
Synonyms: autosomal dominant cataract, multiple types 1; BFSP2-RELATED CONDITION; CTRCT12
Parent terms: is a autosomal dominant disease; is a cataract
